Organism: Mus musculus
Source: Gene Ontology annotations
Aspect: biological process
Evidence codes: IGI genetic interaction; IMP mutant phenotype

Genes annotated directly (4):
- Rbpj (recombination signal binding protein for immunoglobulin kappa J region): involved in, IMP PMID:17336907
- Bmp10 (bone morphogenetic protein 10): involved in, IGI with Rbpj PMID:17336907
- Smad4 (SMAD family member 4): involved in, IMP (part of atrioventricular valve formation; part of endocardial cushion development) PMID:21330551
- Sox9 (SRY (sex determining region Y)-box 9): acts upstream of or within, IMP (positively regulates cell proliferation involved in heart morphogenesis) PMID:17350610

Further genes annotated to more specific terms (1):
Pim1

GO term: positive regulation of cell proliferation involved in heart morphogenesis
Any process that activates or increases the frequency, rate or extent of cell proliferation involved in heart morphogenesis.
Identifier: GO:2000138
Parent terms: is a positive regulation of cell population proliferation; is a regulation of cell proliferation involved in heart morphogenesis
Regulates: positively regulates cell proliferation involved in heart morphogenesis
Child terms with annotated genes: positive regulation of cardioblast proliferation (1)
